Organism: Mus musculus
Source: Enrichr library CellMarker 2024
Set type: marker genes of a cell type
Resource: http://bio-bigdata.hrbmu.edu.cn/CellMarker/

Genes (11):
Il1rl1, Pdcd1, Gata3, Fosl1, Cxcr3, Icos, Cxcr5, Tbx21, Slfn5, Cd4, Polr2k

Gene list: T helper(Th) Cell Colon Mouse
